Gene set: Cervical Lymphadenopathy
Species: Homo sapiens
Database: Harmonizome dataset DisGeNET Gene-Disease Associations
Link: https://www.disgenet.org/browser/0/1/0/C0235592
Set type: disease
Association: gene-disease associations curated from genetic association studies
Measurement: genetic association by data aggregation from genome-wide association and other genetic association studies

Genes (9):
INHBA, NCAPG2, PHB2, PIK3CD, PPP3R1, SH3BP2, SIL1, SLC29A3, SMUG1
